GOBP_REGULATION_OF_EPITHELIAL_CELL_APOPTOTIC_PROCESS
Homo sapiens, MSigDB 2026.2.Hs, GO biological process

regulation of epithelial cell apoptotic process

Exact source: GO:1904035

Members (36):
- USP17L24 (ubiquitin specific peptidase 17 like family member 24)
- TIA1 (TIA1 cytotoxic granule associated RNA binding protein)
- CARM1 (coactivator associated arginine methyltransferase 1)
- PLA2R1 (phospholipase A2 receptor 1)
- MIR182 (microRNA 182)
- PLA2G1B (phospholipase A2 group IB)
- IL6 (interleukin 6)
- MDK (midkine)
- SERPINB13 (serpin family B member 13)
- EIF2S1 (eukaryotic translation initiation factor 2 subunit alpha)
- PIAS4 (protein inhibitor of activated STAT 4)
- JAK2 (Janus kinase 2)
- SRSF6 (serine and arginine rich splicing factor 6)
- GSN (gelsolin)
- WFS1 (wolframin ER transmembrane glycoprotein)
- ISL1 (ISL LIM homeobox 1)
- NPC1 (NPC intracellular cholesterol transporter 1)
- YAP1 (Yes1 associated transcriptional regulator)
- ZFP36 (ZFP36 zinc finger CCCH-type)
- PRKAA1 (protein kinase AMP-activated catalytic subunit alpha 1)
- MIR4516 (microRNA 4516)
- PRKAA2 (protein kinase AMP-activated catalytic subunit alpha 2)
- PKHD1 (PKHD1 ciliary IPT domain containing fibrocystin/polyductin)
- BOK (BCL2 family apoptosis regulator BOK)
- SFRP4 (secreted frizzled related protein 4)
- RB1 (RB transcriptional corepressor 1)
- PPARA (peroxisome proliferator activated receptor alpha)
- NUPR1 (nuclear protein 1, transcriptional regulator)
- TCF7L2 (transcription factor 7 like 2)
- CAST (calpastatin)
- MIR675 (microRNA 675)
- KRT8 (keratin 8)
- NEUROD1 (neuronal differentiation 1)
- CARTPT (CART prepropeptide)
- CFLAR (CASP8 and FADD like apoptosis regulator)
- ZFP36L1 (ZFP36 like 1 zinc finger CCCH-type)
